mono-olein transacylation activity
Sus scrofa, Gene Ontology annotations

Catalysis of the reaction: mono-olein + mono-olein = diolein + glycerol. Mono-olein, also known as mono-oleoylglycerol, is the monoglyceride formed from oleic acid, 9-octodecenoic acid; diolein is also known as dioleoylglycerol.

Identifier: GO:0051264
Synonyms: acyl-CoA-independent mono-olein transacylation; MOG transacylation; mono-oleoylglycerol O-acyltransferase activity; mono-oleoylglycerol transacylase activity; monoolein transacylation; monooleoylglycerol O-acyltransferase activity
Parent terms: is a acylglycerol O-acyltransferase activity
Aspect: molecular function
Evidence codes: IEA electronic annotation

Genes annotated directly (2):
- PNPLA3 (patatin like phospholipase domain containing 3): enables, IEA
- PNPLA2 (patatin like phospholipase domain containing 2): enables, IEA
